GO0005742 mitochondrial outer membrane translocase complex
Homo sapiens, miEAA, miRWalk GO mature

microRNAs (18):
- hsa-let-7d-5p
- hsa-miR-148b-3p
- hsa-miR-155-5p
- hsa-miR-193b-3p
- hsa-miR-20a-5p
- hsa-miR-221-3p
- hsa-miR-24-3p
- hsa-miR-296-3p
- hsa-miR-30a-5p
- hsa-miR-324-3p
- hsa-miR-331-3p
- hsa-miR-342-3p
- hsa-miR-34a-5p
- hsa-miR-484
- hsa-miR-503-5p
- hsa-miR-615-3p
- hsa-miR-93-3p
- hsa-miR-99a-5p
